Organism: Homo sapiens
Source: Enrichr library TRANSFAC and JASPAR PWMs (part 4 of 5)
Set type: genes with a predicted binding motif of a transcription factor near the promoter
Resource: http://jaspar.genereg.net/html/DOWNLOAD/

Genes, continued:
SLC16A12, ATP5MG, TSSK6, PCNAP1, WRN, MIR2116, RNF43, FFAR2, LOC100129935, FYCO1, SMARCD2, IL32, FTLP10, SOX4, RNF138P1, BRD2, TMEM130, TMEM100, GRM3, PTPRN, RHOBTB2, AK5, PRSS22, SNAR-C1, AKAP7,
NCAPD2, MYO18B, MAJIN, MIR1915, ZNF195, PATE2, JAG2, LOC255512, YWHAB, CHCHD5, TTTY15, SLC12A5, TTC19, TMEM267, LRCH3, USP2, ANKRD24, MIR432, MIXL1, STK40, SNX10, IDI2-AS1, TSBP1, GTPBP8, CYP46A1,
TIAM2, PSMA6, SCG5, TIMP4, CRB2, LOC100289230, DKK3, CDC14A, SILC1, CLN8, PSMB11, PCNX4, CWF19L1, CCDC125, RPN1, MAGEB16, SMARCB1, MIR3913-1, CHD8, SKA2, NEDD4, MIR575, POLA2, CD1B, TRMT44,
SP110, DEFB105B, TNRC6A, TTTY6, WDR17, HESX1, GPX7, SEZ6L2, AKAP13, ADAM22, PPP1R27, PABPC1L, CYB561, FBXL18, HOXA4, PANK3, NCS1, AGPS, TCAIM, EMILIN3, DUSP1, BRIP1, LRP1B, LOC404266, NIF3L1,
CHMP5, RHOV, C8orf44-SGK3, ANKRD13B, AMER1, SDHB, PCID2, LMCD1, AGAP7P, MIR1292, METTL4, GLYAT, TEX30, PSKH1, ST7L, GPRIN1, PCDHGB3, LCE3A, MIR137, TP63, PRAC1, PCDH7, KCNIP2, FAM86DP, TRIM34,
UGCG, PIGN, LOC729375, SFR1, MCEE, RBBP7, TMA16, C18orf54, MIR223, PARD3, BRWD3, FBXL5, STK36, PYGB, ITPKA, PPM1A, SNORD8, UBL3, BTBD1, WDFY4, CNTF, HES5, MIR4307, MVK, ARHGAP42,
MIRLET7A1, SFT2D1, VWDE, ZNF511, HMG20A, RBM20, ATP1B1, PLEKHA8P1, MMD2, PLCB3, MCOLN3, VARS1, LOC100131244, SPHK2, RNASET2, CRYGB, UQCRB, SNORA63, MIR561, SENP8, MIR3658, SLA, H1-7, GREM2, PLEKHG4,
TPTEP1, POGZ, PPDPFL, HSPA8, CCL4, SCML1, PARD6B, ZNF706, NUP155, KRTAP20-4, INGX, DERL3, SYNPO2L, EBLN2, ATP7B, UBXN6, TDRD7, GRK6, LCE2C, STRN4, OSGIN2, DST, KCNK13, TMEM225, TNKS2,
ABL2, BIRC6, MIR3154, TM7SF3, IRF4, B3GAT1, MIR133A2, GSTT4, GHRLOS, MIR1293, TSR3, TSNAX, XCL2, DTNB, CHCHD3, TRMT1L, TP53TG3B, DAP, POLD3, XAF1, KCNE5, TMEM94, RFPL3, MIR17HG, DSCR8,
ATP11AUN, MIR548H3, NEUROD6, IGSF3, PRRG3, ADAM2, FCRL6, OR4C11, H3C15, SSR3, SMIM43, ZSCAN5A, AP2B1, CALHM4, LOC388796, PLGLA, LYZL1, YY1, VPS4A, ZNF827, DOK3, MIR2355, OBSL1, ATAD5, PCDH12,
ADGRE5, GALP, CNDP1, RALGDS, TGIF2, SLC15A2, MIR4288, LOC100130148, RAB3IP, LAMTOR3, FN1, GBP5, IFT56, CNTN3, YIPF7, LOC100129250, ZNF613, RNASE6, MIR105-2, CARD14, MIR520E, COBL, TIMELESS, MICU1, MACROD2,
COPB1, LUM, MGC27382, RMRP, SWT1, RPS6KA2, IFNA14, PRR5L, PSCA, TLN1, DIXDC1, ZCCHC10, DSPP, LOC645158, DUSP18, LOC400548, OSGEP, PUS1, ZKSCAN8, PSTPIP1, CAV1, UBR5, CASQ2, KRTAP5-1, CCDC127,
SOX9, OR4N3P, SFXN2, LGALS9C, RUNDC3A, ZC3H8, STYXL1, EXOC6B, IGFBP5, HJURP, AKR1A1, GATAD1, LINC01559, NHSL3, MAN2B2, ING2, MYO5A, CPXCR1, ZNF213, IL24, SNORA36A, MIR4323, MIR154, OR56B4, LOC643542,
TSGA10, BPIFC, TAOK1, CIAO1, SLC22A12, ZNF767P, NSFP1, TMEM150C, ADM2, FIG4, DNAAF4-CCPG1, CDH9, ZNF670, KRTAP5-4, CEP120, PCDH9, KAZN, RTKN, GALNTL5, CEACAM4, DYNLT2B, MIR1284, RPS11, RIPPLY2, OR6N2,
CEMP1, SUPT4H1, MICA, PLEKHD1, MRPL14, SPATA17, BHLHE41, PPP1R7, PRR14, CREB1, TACSTD2, LRRC24, XPOT, TREML5P, KCNJ9, OR5B17, MLX, PACSIN3, AMPD2, ZNF585A, RPS4X, PRUNE1, MAGEL2, DAB2, LSM7,
GTF2IRD2P1, KLK7, CRYGN, UBE2DNL, TST, ESR1, CTAGE9, MIR3619, TNNT1, ZC3H6, LAX1, NEK3, FZD4, TIGD1, TAL1, GMPR, GPR149, LINC00670, KRT6B, TGIF2-RAB5IF, TFB2M, SUMF1, MIR33B, CNP, MIR3622B,
TMEM41A, LFNG, EFR3A, IL12RB1, NHLH2, RNF217-AS1, ANXA2, DEFB103A, AGPAT4-IT1, HMGCL, LDAH, FCN3, OPALIN, HLA-DPB2, PWAR5, YOD1, RPS6KL1, MALL, SLC35E2A, C15orf32, MIR610, MEF2A, LOC100128977, BDKRB1, ZNF383,
C4orf17, PLBD2, ARHGEF33, EIF4E1B, TADA3, MIR559, ATE1, STX4, DACT1, RANBP3, SACS, AARS1, ARL6IP1, TSNAX-DISC1, SUOX, C9orf163, CDIN1, CFHR1, PAIP1, ZCCHC2, TARS3, IRF1, TFEB, DNAAF8, SNORA30,
SPATA31C1, WDR41, CIMIP5, PALM2AKAP2, BNIP3L, CFAP298, GPC5, RPL6, RAB43, ZNF835, DGCR6L, CLPB, H2AC16, SLC60A1, MIR676, LDB3, RPL10L, VSNL1, ASB3, GNL3L, ZNF780B, ZMAT4, UOX, PSD2, S100P,
LOC286467, SPIRE1, LOC145837, DUSP10, SEC61A1, ROR1, TMEM14B, EMC6, C12orf42, IGIP, VENTXP1, LOC283922, DTHD1, NUDCD3, PDF, ATP2C1, ASAP1, FGF12, MIR4290, SLC30A9, ACACA, GPR160, SYS1, OR1K1, DIPK1C,
LOC100329135, IFITM3, ISM1, CHTF8, PTH1R, AKR1B15, LOC100129269, USP21, FLT3, MIR3928, UBE2E3, PRKAR1A, KAT8, EPHA8, PIGU, BEND5, LOC390940, GLB1L, RTCA, EEF1A1P9, PYGM, E2F8, TMSB15B, SNAR-A11, MATN1,
POM121L8P, NREP, ATOSB, SPART, TRAM1, TRIM65, HMGCS2, GOT2, ING5, TBL1Y, AKR7A2P1, LOC389247, ZBP1, GOLGA6L6, CHRM2, KRTAP1-3, KIAA1210, ZNF212, MSH3, BRINP3, ZNF311, ZSCAN31, NEO1, MLLT3, PHLDB2,
SLC35A5, MED29, THAP7, TFDP2, CASTOR3P, MMP2, ENTPD4, ARMC9, PLCZ1, WHRN, CYP3A43, RIMS2, CFAP300, NEIL1, MTARC1, TMEM68, KRTAP4-3, LOC400657, LOC148709, TEKT1, TDO2, SLF1, CENPB, ABCC11, PRR15L,
UBR7, GUCA1B, OR5AN1, MERTK, CNPY4, LOC642597, FGF7P3, SNORD114-9, LINC00303, BMP2K, GINS2, NDUFAF1, TSG101, PSMC4, MIR548K, C1orf226, MIR1305, GUSBP3, FOXC2, TRIM43B, MIR3151, LOC338579, LOC374443, KLHL22, HDGFL2,
MIR500B, IFT57, THOC3, MIR4306, GABRA3, GOLGA6L10, GRK4, TNFSF13B, NAT8B, S100A4, IKBKG, NENF, SNORD6, SELENOS, PLOD3, LOC148189, RNF149, COX6A2, SETD2, CLEC2L, MIR512-2, MIR551B, EDNRA, ARID3B, SLC6A16,
LOC646851, ZFHX4, MYOM3, GPR176, C8orf33, TAF11, DRC1, MIR29C, ZNF141, LCK, DNAH10, GAGE12B, NDEL1, NET1, YWHAH, LOC100132963, HNRNPA1P10, SNORD103A, TECTB, HSPA4, KPNA7, SIAH2, DCAF11, OTUD7A, LOC149086,
OR51A7, VPS8, PDE7A, TCEA2, MIR548D2, MIR383, ARPC2, LTV1, GABRQ, OR4N2, ZNF454, SPATA31H1, KRTAP5-6, PPP3CA-DT, ERCC5, FLJ30679, UNC5CL, TGFBRAP1, RASSF1, PRSS27, CGNL1, PDZK1, ZG16, NRN1L, KCNJ11,
OR6M1, CGAS, LNPK, DANCR, PFN4, ARL17A, CALM2, CAST, ZNF765, MCFD2, LOC100009676, BCL7B, ATN1, COL19A1, ANKRD54, SLITRK4, TMEM43, LOC100130301, TMEM115, MIR139, EOLA1, RBPJ, KCNH5, PPIB, LRRC4C,
PPIL6, UGT2A2, ZMYM5, EMB, NOLC1, XAGE2, GALNS, IRS4, SETD1A, P2RX6, VHLL, FPR2, CALCOCO2, PLK3, RHEBL1, ZNF112, SCAMP5, DCAF12L1, SEC23A, KCNA1, SPPL2B, MYLK, NBL1, TATDN3, ARFRP1,
CLEC4M, POLR3H, DPYSL2, VPS36, SLC26A9, SLC10A7, MT1B, ADGRG6, ELOA3P, CASTOR2, ACSF2, DNAJC10, CRYBB2P1, COLQ, ATP4B, RSPH1, MIR134, MIR501, TNNI2, PRXL2C, CEACAM18, CCDC15, SNHG3, CEBPB, SLC6A12,
MIR3155A, PADI6, ZSCAN20, KCNH8, UQCR11, GALNT8, LOC150568, PALLD, CENPW, MIR744, CCDC148, FBXL22, SLC38A12, EIF2D, ZNF324, EIF3D, PLEKHB1, ESX1, RABGGTB, SNORD116-17, MME, OCM, LINC00113, IFT52, GRM4,
RBM4B, FRMD8P1, COMMD10, PDCL2, USP1, VTRNA2-1, H2BC12, ELAC2, AKR1B1, ANKRD52, PARD3B, TMEM25, OR7D2, MSN, CELF2, NAV1, FGGY, GABRA2, SNORD111, HLX, TIMMDC1, H3C11, NLGN4X, TMEM9B, CASP5,
SH3D19, SGK3, OR8U3, UPF3A, GUCA2B, COPRS, VSTM5, FAM53B, LAMA2, CLDN22, CAPNS2, LYPD3, KHDRBS2, HEG1, CDRT7, HSPA14, SNAR-A3, RRAGA, DGUOK, MTMR8, SNORD115-23, ZCWPW2, STMN1, ERRFI1, ASB4,
FAM110A, FBLN7, ADGRL3, NOS1AP, NUP62, SERPINI2, C3orf85, FBXW12, FBXO33, PROX1, CRHR2, FAM163A, DGKE, DBI, NETO1, UTP23, E2F3, CERKL, SNORD45B, SHISA3, CHAF1A, SPINK9, TAS2R4, FAM225A, OR11H12,
LRRC43, NPY5R, FAM225B, HOXC6, ANKRD46, TCAM1P, ARHGEF9, PODNL1, LINC00226, HMGN2, SETD7, LOC284294, GPCPD1, TP53TG1, TLE6, LOC653653, MORC3, ATP23, ZNF428, PLPBP, DERL2, PCSK9, SPANXN3, ILDR1, VWA5B1,
COX6A1, EPCIP-AS1, MIR138-2, PPIAL4E, A4GNT, MACROD2-AS1, CHL1, MOSPD2, DLEU7, CCT6A3P, SNAR-I, IFT74, RPIA, NCOA7, SLC35B1, NWD1, GPT2, SLF2, QRFPR, TRIM25, EEF2KMT, C3AR1, ABI3BP, CPS1-IT1, ZRANB3,
PPP1R16B, KCNMA1, PHC2, AQP7P3, MAMLD1, RNF7, RPH3A, PAXX, TMEM121, MYOD1, ITIH2, STX19, BARX1, ARG2, NUP54, ATP13A3, CHCHD1, PLEKHH1, MYOZ3, MYO7A, HOXB7, SHC2, LOC100131801, SEC14L4, OPN1LW,
C10orf71, FBXO45, TNFRSF13B, EPHA6, H1-5, TOX, GLYCTK, CECR2, KLHL23, FBXO31, DDI1, DNPEP, SNORD115-10, SRD5A1P1, MIR3184, DKK2, SATB1, ALDH4A1, PYROXD1, GK5, UTP20, GALNT17, ADAR, LOC284688, DNAAF1,
YPEL3, STRAP, SEPT5-GP1BB, LOC100129034, POT1, ABCA1, TAC1, KIF21A, CIMAP3, MYO5B, PHF14, COX7A1, FAM50A, NAA20, OR7A17, TCEAL7, THEM5, C21orf91, TYK2, WWP2, LMAN2L, MED22, AMHR2, SYNJ1, HSPH1,
F12, LOC100507266, ZNF683, ACTRT2, SPAG16, LRRK1, TBK1, SLC4A7, SLCO5A1, MRO, LOC730005, ATP5F1B, GABRB3, CD33, EP400P1, ATP2B2, TRIM64, OCEL1, SNORD84, DHX29, ASXL1, DAZ4, SVBP, LOC645752, NIPSNAP3A,
MIR761, JPH3, RNASE10, LOC100128252, MIR3659, MITF, TGFB2, ATG2B, DDX11L2, KIF2B, UBE2Q1, TNFSF11, CD68, MDGA2, PAGE5, GRAMD2B, JMJD1C, LOC100189589, PDZRN4, RPL34, MBOAT2, PHACTR1, TTC28, COL1A2, ELOVL4,
MDM2, PAPSS1, MBD5, CAPRIN1, SPZ1, ZNF93, ERCC2, CA5BP1, GABARAPL1, METRN, FAM90A10, APTX, CFHR4, SOCS4, TBC1D3H, JAG1, LOC440356, MIR519A2, CXorf58, XKR7, VCF2, BOK, ASCC3, CASTOR1, KRT23,
ST3GAL2, LOC441666, HBA2, SLC35A2, STK39, LHFPL2, KCTD6, TARP, TP73, ATP6AP1L, VPS25, PDHA1, RNF186, KIF5B, SLC6A15, LOC441869, TMEM184C, SCARNA11, LINC00596, PCNT, LAMP1, LINC00470, UBL7, PHF11, TMX4,
SIVA1, MIR3134, PPIAL4F, SNAI2, RALB, TSPAN5, MIR30E, KARS1, MRPS16, NMBR, HORMAD1, SLC35E1, CALHM3, PSMG1, ANXA7, AK8, STRBP, MRI1, MINAR1, SMCR5, BATF3, HAPLN2, THAP2, ZNF548, ZNF608,
DCDC2, GRSF1, HTR3C, SULT1C2, NCKAP1L, LLGL2, AMY1B, WNT16, ALDH3A2, PRDM15, OR4K17, ZFAT, ZFYVE9, HOMER3, HOXB2, ACRBP, RPRD2, SYK, SLC2A2, TRIM61, OR11G2, DHCR24, TRIM48, MCM9, OR52E6,
DENND5A, MAGEB4, FILIP1L, MESD, CISD3, GTF2E1, MIR96, MMP12, CFAP221, FAM171B, SMARCAL1, TASOR, AKAP4, MIR1248, C17orf75, HLA-L, FCGR3A, LOC100133050, MRFAP1L1, OR9G9, PAR1, ITLN2, KRT6A, ABLIM1, NOTCH4,
SNORD116-16, SLC22A25, HTR5A, C4BPB, TUBA1A, SNORD114-7, MAML3, ADCY5, ZNF569, MIR873, MIR194-1, FILIP1, RAB18, KRTAP10-4, SELENOP, CIRBP, IDH3G, SNORD116-1, KLHL29, AK4, MMP15, GDAP1L1, RAB6A, TMEM64, STRN,
FLJ44635, LOC339751, NETO2, ABCB9, DLG2, MIR3156-3, SRSF3, SLC4A5, LOC100499194, LOC646576, FUT9, COG8, OR10X1, SPATA7, COL6A3, PLTP, LOC389033, FBXO32, ZNF518B, CYTH1, SDCBP, DPY19L2P1, DCAF8L2, TTC39A, LINC00207,
MIR3689A, SNAR-A5, AEN, VENTX, UCN2, PATJ, NIPA1, EIF4G2, MRPL53, RARG, IFT43, SNX33, FKBP5, MIR328, ANKRD20A2P, NCOA4, SPTLC2, CABS1, CHD4, TTC9, MIR519D, CCRL2, NT5C1B, SKA3, CLDN8,
MIR4330, LOC100505893, RASL11B, ABHD2, S100A10, ABHD17C, MGC87042, FAM151A, LOC647946, WNT3, CDRT15L2, CBR1, ADAMTS20, ZNF761, DQX1, CDRT15P2, IQCN, MYH8, SLC10A6, HGS, RANBP10, MRPL33, AIMP2, SNORD47, MID1,
VPS72, OCIAD2, SNORD121A, TCTA, AGAP9, ST3GAL4, HSF1, PYCR1, LRRC37A, GPR151, CYFIP1, IARS1, SLC26A11, VMP1, ACO2, PES1, PDE6D, PSMB8, HP, OR10A4, DCTN2, MAGT1, WSCD1, DUSP13B, GHRH,
PDE6H, ELOA3BP, CNR1, SYNC, LRRC27, LIMCH1, CIROZ, HOXC5, DAAM1, FHIP1A, PNPLA6, TRIM59, CCNA1, TWF2, KIF11, FUNDC1, SCARNA20, KRTAP7-1, OR52R1, RGS7BP, GCC2, RPL4, CCDC82, LHFPL7, SNORA70D,
ARSH, PRSS12, B4GALT5, LOC401022, GNAO1, PHF7, TDRG1, MUC13, ARMC3, ZNF396, TMEM178A, OR4P4, LILRA6, MIR4314, GSTA2, ZBED3, TAAR5, MAGEA9, TMEM72, LYPD5, HEMK1, AKR1C8, PWRN2, TMEM101, MAP4K1,
EXO1, SULT1A2, XIAP, TKTL2, BCL3, OR2S2, CISH, AADACL3, LOC401109, MOXD1, DEFB122, CD70, LOC100130331, FAM170A, CLEC1B, CST6, NOPCHAP1, MIR26A1, DEFB135, SLC39A10, TRIM46, LOC149837, CTNNBL1, CFAP47, KCNIP4,
B3GAT1-DT, PLAC1, MIR4311, SNORD42A, TMEM214, TTC23L, CMKLR2, TEP1, SCNN1A, RTEL1-TNFRSF6B, TPI1P3, DKFZP586I1420, RIN2, LRRFIP1, TRMT1, SYTL3, ALKBH1, GPATCH4, SLC22A8, SPANXN1, FOXP2, OR6P1, AP3D1, HRNR, LIPN,
FAM138A, ADORA3, RRAS, STK32C, AKAP5, MIR99A, SNX17, SLC8A1, NXPE4, SIK2, TRIM52, KERA, PEMT, ZNF117, MIR760, FNDC5, EFCAB6, PRP4K, ARFGEF2, ZDHHC3, SCP2, C2orf78, MAPK14, SLIRP, RITA1,
MEMO1, SNORD98, SACK1B, ACP7, FAXC, NECTIN3, RPS23, SNCA, SUFU, VAV1, SMARCA1, PCP4L1, PCMTD1, WDR20, EFCAB9, PIGB, POLN, LOC100129361, NPEPL1, NPNT, TSSC4, PCDHA2, MTX2, PRPF38B, RIT1,
GUSB, PLA2G4D, PCDHGA6, GLB1, MYH3, PPP1R18, MIR521-1, ZBED1, SERPINB9, SNAR-C2, SPDL1, MIR548M, CD200R1, CCL20, GAGE6, GJC3, VTRNA1-2, MTX1, ELOA2, LINC01588, AGAP4, ACVR1, AMY1A, ARMH3, CCDC197,
MTX3, APOA1, ZNF547, TNS2, PPIP5K2, SYNJ2BP, EVI5, ATF7IP, BRK1, FCRLA, NT5DC2, CCNYL1, C6, SLC4A11, LOC145845, ZNG1C, KEAP1, MRPL12, LOC100129046, DARS2, RNF214, UTS2B, ZNF415, KIAA1217, HEXB,
ZNF484, CD63, GPR15, OR4A15, RHPN1, RBM4, BMPR1B, PFKM, KIFC3, OR8K5, MIR150, KCTD16, ZNG1A, GNAT3, NUP214, LOC100129961, CRELD2, ATP6V1B1, KALRN, MIR1272, LOC283432, SRA1, CCDC122, SPCS2, TOMM20,
WNT6, NR2F6, ARPIN, SNORA32, ZNF829, ARK2N, CSN1S2AP, THEM4, CRKL, PDE4D, TRIM74, LOC644936, LOC339788, MCU, DUSP14, TMPRSS11B, GBP4, SPANXA2, SUPT5H, PDCD2, ZNF799, STAT2, C3orf22, LYPD6, HSD17B13,
RP1-177G6.2, HPGD, RBX1, SIRT4, INSIG1, CCAR2, ACCS, LOC400891, LOC647589, CCDC68, FAM90A5, TRIO, HOXB1, NXPE3, GREM1, LINC00184, TRAK2, MIR3202-1, ZNF367, MIR1238, BRD9, KLHL12, KLF13, SSTR4, DBT,
PCDHGA8, CAPN10, SOD1, NCAM2, WNK1, SZRD1, PPP1R14A, C16orf86, RREB1, SCN7A, ALG1L1P, HEMGN, LOC100240735, CTTNBP2, AMIGO1, TBL1X, CFLAR, SNX29, KLHDC9, SLC25A24, MEIS2, TSSK2, MKKS, THOC5, IL21,
BLM, LOC100133331, SNORA59A, DLG1, UGT2B15, AAGAB, ZNF214, CNTNAP5, CCL15, ATP13A1, RNF207, TNFRSF8, PLSCR5, APOL6, LOC283480, DDX55, APOF, LOC494141, LOC338758, RAB42, POF1B, ZNF346, FLYWCH2, H2BC21, KLRK1,
SDHC, ISCU, CNBP, DNTT, FBXL19, TUB, PCDHB4, ANKRD44, DLX6-AS1, SPAST, VHL, LTK, ZNF788P, LOC100507032, LINC02210, USP44, LOC729467, LCMT1, OR51I1, TSEN2, TXNIP, SHROOM1, FCRL2, ODAPH, CMTM6,
TTC4, OR13C5, THBS4, STAT6, PHF13, USF1, CDK19, ZSWIM7, NAP1L4, JPX, PCMTD2, MPZL3, PGBD1, ATP6V1D, MED12L, MIR3185, ANAPC11, ABO, MIR1233-2, PDCD1LG2, SSPN, TPTE2P2, KRTAP16-1, COQ6, CDV3,
SULT1C3, AUP1, MS4A4A, STYK1, BTNL9, GABRG3, CTDSP2, CNST, AGER, PARP14, PMPCB, PET117, MEIOB, TMEM91, CARD6, CFHR3, LYAR, PRMT2, ARSD, TP53, LINC01554, NR2C2, MBOAT4, P4HA2, KMT2E-AS1,
SH3RF3, RGMB, PRY2, PIGC, AMY1C, RAD51AP1, FKBP2, ADRB2, MKX, ZNF254, TUBA3E, FLG, OR52E8, BRS3, CBX3, MIR3194, HBB, ZMYM3, BZW1, ENSA, ZSWIM3, CDCA2, IZUMO2, LOC148413, ARGFXP2,
WDR73, ACBD7, SCAF1, DOLPP1, NT5C2, SNX6, BMX, C19orf53, DEPDC5, KLHL33, SAP30BP, UFL1, AFG3L2, EYA3, LOC339290, KATNB1, PPP2R2B, MAGEB18, CDH4, OR2A12, PTPN12, LOC100288778, DIS3, DIPK2B, ISL1,
UTRN, PPY2P, MIR648, NDE1, LOC100289361, C1QTNF3-AMACR, MIR598, SCMH1, MIR320A, THRSP, SPATA32, MMP13, TRIM26, SNORD11B, MMP1, SCGB1C1, HEMK2, HSP90AA6P, PCDHB16, C6orf163, GRPR, PCDHB1, PNLDC1, FBXO22, FBXW11,
SNRNP48, SAR1A, CHEK1, KRTAP12-4, DPH2, LOC154761, LINC01061, LOC144776, TMEM52B, FAF1, PPA1, FCGR1BP, CUL3, SENP6, TTLL4, LNPEP, MRPS12, FHIP2A, EIF1B, LOC285045, APMAP, ZNF675, SVEP1, MIR145, PKD1L3,
SMU1, PGM2, ULK3, CRMP1, STAT4, RSPH9, BRD7P3, MYBPC1, LRRC10B, USP19, CRACR2A, LGR6, RRM2B, MTRNR2L2, LILRA3, NSUN7, ANKEF1, MINDY4, TACO1, EOGT, CCSER1, NSUN2, SMAD3, ME2, SNAPC1,
MIR194-2, HMGB2, KCNAB3, LAP3, SDF2L1, C20orf203, CENPC, PPP1R1C, PPM1B, MIR147B, CACHD1, CACNA1S, SAXO2, ISCA1, SH3GL2, ATMIN, ZNF317, ABCC8, ACADM, LOC388499, NDUFAB1, CLEC4G, FAM181B, MAPKAPK5-AS1, NAPEPLD,
ETS2, HCRTR2, FLJ35024, TOPBP1, KCNE4, SPAM1, FREM2, KCTD4, MASP2, LOC400550, MIR3180-2, SDHAF1, TMEM237, ZNF610, OR2C3, MKRN1, IVL, PIGP, DCTN5, TMEM160, MIR299, BCL2L13, ARHGAP1, LINC01555, POLR2E,
ARPIN-AP3S2, LOC283089, DLG3, ISY1, PCDHAC2, MACROD1, MIR3613, NAA15, KCNH6, PPA2, TRAPPC13, ASB9P1, IRF8, BPIFB6, ENTREP2, MBOAT1, RILPL2, PNN, OR4K13, C1QTNF3, RWDD2A, LOC100294145, DNAJC18, DEFA10P, MCPH1,
UBE2L3, PRCD, BRINP1, DEFB132, TOMM7, NLRP2, WT1, CFAP36, MAP7D3, RSF1, HS6ST1, TMPRSS4, COA6, PTPRO, VGLL2, FBLL1, SOWAHA, LOC285103, GRID1, PGM5P2, LST1, OR6S1, LOC441204, SORL1, CA5B,
LOC728724, SLC25A32, KCNC2, PEX2, RAB21, FGL1, LPCAT3, KCNA5, IGF2, STOML3, POLR3F, RTN4IP1, HYPK, CLEC18A, KLHL38, LOC285847, LINC00319, ABCC6, HOXD4, SLC14A1, LCN8, MIEF1, RETNLB, CBX5, LOC100126784,
SLCO2B1, VSTM1, ZNF571, RNF5P1, ZNF204P, RSPRY1, ZNF619, TRABD2A, ZNF267, FKBP1A-SDCBP2, KLF14, PCCB, FCGR1A, FBLN1, SLC16A4, PAK6-AS1, NBPF10, RTL10, LOC100132891, SLC5A5, MIR29B2, MAP3K3, TBC1D8, GLIPR2, B4GALT2,
RIIAD1, IFI35, BCL7C, KCMF1, COQ7, ORAI2, DRP2, CMYA5, LOC202781, SLC44A2, TDH, MEF2B, HSPA1B, TMX2, BLOC1S4, DTWD1, CIMIP2B, EVC2, TSC22D1, SMCP, LOC646627, LOC728066, TNF, CCNP, SLC4A8,
CD44, SLC25A27, DHX40, MIR548F1, CELSR2, FGF14, TUBGCP6, B3GALT4, MIR4275, CHST3, ZNF580, SLC25A19, KRT33A, SRPX, PRPSAP1, TSIX, TEX21P, LMAN2, RAB34, CBX7, NICOL1, FBXW4, SNORD91A, RBFOX1, SRP19,
DNAJC28, JPH4, SH2D1B, PCDHA13, FIBCD1, RAB7A, ZNF25, ARL4A, OR51Q1, SLC71A1, ZNF3, CLCN2, SIGLEC15, LOC222699, TMCC2, MIR298, KDM5C, NOL7, ZNF596, POLK, SPAG1, MIR152, TREML3P, CAPG, CACTIN,
RAG1, MIR10B, PIM1, FAM76A, S1PR3, LOC730811, TIMM8B, ORMDL1, GDPD2, ETFA, PLPP4, MPG, OR4K15, ZNF732, SEMA4A, MGC72080, INO80D, MIR526A2, TBC1D7, MIR3940, MIR1276, ZC3H18, CPNE3, STK35, PIWIL3,
MAVS, FLJ36777, AGBL1, PACSIN1, KRTAP4-1, PFDN6, SMG9, NAV2, KRT79, GSKIP, HEATR1, C6orf141, EPS8L3, DAPL1, CDC5L, ADGRA3, MEPE, CDK17, RBMY2EP, ETNK2, ONECUT1, PMCHL1, ROMO1, YBX1, KRTAP5-3,
QARS, JAML, TFCP2, HSDL1, NFYC, MANEA, WDHD1, GXYLT2, MIR3941, BTNL2, LMTK2, SNORD33, ADAD1, HDAC5, ANKRD36B, OLA1, ENTPD3, AGAP5, ZNF677, CCDC107, FOXQ1, UGT1A9, EDDM3A, MIR128-2, OR52E4,
PLAGL1, XPR1, ERCC1, LINC00593, LOC441208, PAGE3, SNORA74B, USP43, RUBCN, RARB, ACSS2, YIPF5, SPA17, PRADC1, MCUB, PTOV1, LOC642361, HSP90B3P, ULK4P1, SNORD127, ARL5B, SLC17A5, OMD, AP3S2, H3-5,
KIR2DL1, PPP1R14C, MPDU1, GNB3, SMURF2, CLEC3B, NASP, KRTAP5-9, DAZL, TTR, ZNF382, MIR492, PLAAT2, POP7, SNORD114-6, C10orf120, DYRK1A, ANKRD26P1, MIR4320, PLSCR2, C1QTNF6, CADPS2, MAN2A2, KDM3B, TBC1D19,
MEOX2, CHRAC1, MAPT, FAM131B, ZNF37BP, FUBP3, OXSR1, FAM215A, ARHGAP9, CEP152, GOLGA8G, ANGPT2, MAGEA11, NPHP1, C3, PIR-FIGF, SKINT1L, CLCF1, PLEKHM1, DPH5, CADM4, ITIH1, TAAR8, KRT34, MFSD2B,
HOXA11-AS, CRLS1, TNXB, LOC728554, MYRF, LOC150185, OR52J3, ANKRD20A8P, GARIN3, SGCB, GNL1, MIR3646, RTL3, MED31, SCN3B, HENMT1, DOK2, ACKR4, PGPEP1L, TMC2, SALL3, GPRASP2, GSN, ITGB3, ZDHHC14,
TMEM139, GSTZ1, CCDC51, CAMSAP3, CYP4F8, LCP2, CC2D2B, ACSL1, SIM1, OXNAD1, RNU4ATAC, TUBB1, TTLL13, LNX1, ITM2C, OS9, KCNK5, RPS15AP10, RUNDC3B, LGALS9, CPSF7, XRCC3, KRT77, FAM3B, MLEC,
RPS9, NUTF2, ANKRD13D, RNF135, PNPLA5, AP2M1, PPAN-P2RY11, MIR942, NKAIN3, MIS18BP1, EEF1A1, ZNF264, KLK10, SYN3, LOC100130691, SDCCAG8, ZBTB14, TPM3, SNORD116-18, HERC2, THAP3, NMNAT2, THADA, NFYA, LSM14A,
TMEM54, RASGEF1A, GUCA2A, ORM1, BORCS7-ASMT, GASK1A, NOL4, RAB30, CPEB1, PLAAT1, SLC17A7, OR51I2, LOC399744, KCNJ6, RNF167, INSYN2A, LOC646498, CD5, ELANE, UNC13D, DEFB106B, IGFBPL1, RXRB, C1ORF15-NBL1, NDUFB7,
NAA11, FYTTD1, CYP27A1, CCL26, LOC284648, AP4S1, FAM107A, PCGEM1, ERCC3, CIITA, MRPS5, WBP1, MIR2053, S100A8, LMBRD1, RBM38, HSDL2, MCMDC2, FAM99A, MIR578, DCBLD1, TP53INP2, HDAC9, TPGS2, MPEG1,
LOC653486, FAM170B, ARFGEF1, MTNR1A, SPTLC1, ADRM1, HPS4, CLN6, RCSD1, AMMECR1, SNORD44, GIMAP4, DZIP1, GPATCH3, FIBIN, MIR15A, SNORD67, PRPF39, LOC389332, DAZ3, GEMIN7, UBE2Q2, GIMAP1-GIMAP5, KRT75, LOC339524,
TMT1A, TRIM47, MIR564, LOC729013, SYT7, PAX8, SIGLEC10, GOLGA2P3Y, RHBDD1, LANCL2, TIMP3, OR6K2, ZNF251, DCAF17, LOC100128573, IL1RAPL1, EHD2, PPIAL4A, CRIPTO, ATAT1, UNG, PCED1A, CGREF1, PRY, RABGAP1,
RFC2, MYO1G, NUAK1, ME3, S100A9, LDHD, TMED2, CLIP4, TRIM14, ARGLU1, STAG3L4, FAT3, SLC2A5, CNTN1, SEMA4F, MIR100HG, NIBAN1, FREM1, DCDC2B, ELFN2, RANBP3L, SLC18B1, MYF6, ZNF250, TP53I3,
FOXN3, TAF9, VPS13A, GSTM2, ST6GAL1, FABP2, PSME3, SBF1P1, EEPD1, OPA1, C19orf33, TGOLN2, TRMT61B, C5orf46, NOC4L, SURF1, TMEM18, SNORD114-17, REM2, ZNF205, USP54, S100A13, TXLNA, TMEM86B, CIB4,
TRPV5, CASKIN2, SNORA75, BUD31, VPS26A, AACS, FOLH1, BCAP29, PLK1, MIS12, ZNF791, KDM2B, PABPC1L2A, PRB4, MAP1A, MRTFB, CYLC2, SLC4A2, ZNF784, TWIST1, F8A1, OR4D1, MAGEB10, DYSF, FLJ46111,
RALGPS1, MCTS2, ATAD2, CLGN, EIF2AK4, SEMG1, CNPPD1, PLCB4, DNAJB4, LRIG1, H4C1, MIR512-1, ADAMDEC1, LRFN3, LOC285740, IFIT3, ZNF322, GNRH1, DYNC1LI1, CPD, NDUFS7, LOC100270746, SNORA70B, LRP1, CDK13,
RTP1, BCLAF3, TRPT1, LANCL1, HINT1, SERPINB10, NIM1K, DDX20, C11orf65, JTB, GPD1L, ECSIT, MYADML, TFDP1, LOC100131320, ADAM28, LOC728752, DAOA, TRIM60, LOC654342, CCNDBP1, INA, SP7, CD163L1, DEPDC4,
SGIP1, SGTA, B3GNT8, POLR2J3, CSTF2T, SERPINA10, RSAD2, DTYMK, RRN3, TUBA1C, FAM194C, ZNF697, YES1, OXLD1, POLDIP2, ARHGAP44, HTN1, SNORD123, RTP4, STAG2, CDH15, ING1, LINC00293, BACE1, SNORD61,
EMP2, MINDY3, RERE, SNORD113-2, GNPNAT1, SCARA5, OR2B3, PGAM5, ZMYND11, CFH, TRMT6, LOC154872, TLCD2, FBXO5, SRC, TBC1D1, AAMP, FAM95B1, KLC4, FDX2, NHLRC2, GOLGA8EP, MINDY2, EYA4, GNB5,
ZNF695, MIR126, MRPS27, EIF5AL1, LTBP3, ETHE1, BCAS1, IHO1, ZNF655, DLX2, EQTN, TMEM165, OR8U8, PTPRR, LOC100293516, PRG4, LOC100526820, PRLR, AFAP1L2, SLCO3A1, SH3YL1, LGALS1, STAT5B, TNP1, SNORA57,
NUDCD2, IFFO2, ARB2A, SLC26A1, DIRC3, MEN1, COMMD8, KCTD5, PNMA2, NCK1, CST7, ZFHX2, RAD51L3-RFFL, FRRS1, HNRNPA0, SPP1, FNDC3B, FXYD4, DNASE1L3, TRIM3, HAP1, SECISBP2, DLGAP4, OSBPL10, CCNT2,
MIR527, MAB21L4, LRPPRC, PDE11A, ERAP1, RFFL, ARHGEF5, GNAI3, GNAO1-AS1, ADAT1, SLC25A31, ID2, TJAP1, GNG11, DEFB4A, ECM1, TMEM272, COPB2, ITGBL1, TANC1, LZTS1, ARSL, KCNV2, DEGS2, TIRAP,
FGF7P6, SNORD45A, OR4E2, CDC50B, HMGA2, ZBED10P, ZNF133, OR10T2, MIR548F5, MIR550B1, KIAA1549L, SMARCC2, ASB17, CHPF, SEC22A, LOC100379224, UCA1, TMEM126A, GPM6B, SPMIP3, NTRK2, NEDD1, LOC442028, TPH1, FAM111B

Gene set: FOXC1 (human)
